Lung v1-L2-Signaling Alveolar Epithelial Type 2
Homo sapiens, Enrichr library Azimuth 2023

Set type: marker genes of a cell type
Resource: https://azimuth.hubmapconsortium.org/

Genes (9):
ARC, FABP5, NAPSA, SELENBP1, SFTPA1, SFTPA2, SFTPB, SLC34A2, SLPI
